Organism: Mus musculus
Source: miEAA, miRPathDB GO Biological process mature

microRNAs (2):
mmu-miR-16-5p mmu-miR-2861

microRNA set: regulation of cell projection assembly
